# Autosomal recessive spastic paraplegia type 48 ORPHA:306511

Organism: Homo sapiens
Source: Enrichr library Orphanet Augmented 2021
Set type: genes associated with a disease
Resource: http://www.orphadata.org/

Genes (101):
ABHD16B, ABHD17A, ADCK5, ALDH16A1, AMDHD2, ANKRD13D, AP5B1, AP5Z1, APBA3, ARFRP1, ARHGEF1, ARMC5, ARRDC1, ARSA, ATG2A, ATG4B, BRAT1, C19orf25, C1orf159, CAPN10, CAPN15, CARD9, CCM2, CFAP410, CIAO3,
CLCN7, CORO7, CSK, CYBC1, DBNL, DGKQ, DGKZ, DPP7, E4F1, EGLN2, EHD1, ELL, FBRS, FBXW5, FRMD8, FZR1, GAK, GALNS, GGA1, GMIP, HDAC10, HELZ2, HGS, IKBKG, LMF2,
LRCH4, MAP3K11, MED15, MGAT1, MIB2, MIGA2, MROH1, NPEPL1, NR1H2, NUDT22, OGFR, PARP10, PPP1R12C, PPP6R1, RAB43, RABEP2, RFX1, RHOT2, RNF166, RNH1, RNPEPL1, SAP25, SBNO2, SELENOO, SHKBP1,
SIRT7, SLC12A9, SLC35H1, SLC38A10, SLC75A1, SPNS1, STK11IP, STX4, TBC1D10A, TCF25, TCIRG1, TECPR1, TEPSIN, TMEM259, TRABD, TRAPPC14, TSC22D4, TYK2, VPS9D1, WDR81, YJU2B, ZBTB17, ZC3H3, ZFTRAF1, ZNF335,
ZNF707
